Cell type: Excitatory neuron, Auditory cortex
Species: Mus musculus
Database: CellMarker 2.0
Cell Ontology: CL:0008030
Papers: High-Throughput Mapping of Long-Range Neuronal Projection Using In Situ Sequencing. Cell 2019 (PMID 31626774)
Tissue: Auditory cortex
Condition: normal

Marker genes (3):
- Fezf2 (Fez family zinc finger 2): experiment (PMID 31626774)
- Foxp2 (forkhead box P2): experiment (PMID 31626774)
- Slc17a7 (solute carrier family 17 (sodium-dependent inorganic phosphate cotransporter), member 7): experiment (PMID 31626774)
